Disease: nephronophthisis 11
Species: Xenopus tropicalis
Database: Alliance of Genome Resources disease annotations
Description: A nephronophthisis that has material basis in homozygous or compound heterozygous mutation in the TMEM67 gene on chromosome 8q22.1.
Identifier: DOID:0111118
Synonyms: NPHP11
Parent terms: is a nephronophthisis
Evidence codes: IEA electronic annotation

Associated genes (1):
- tmem67 (transmembrane protein 67): implicated via orthology, IEA based on TMEM67 (Hsa)
